# uterine horn epithelium

Organism: Mus musculus
Source: Alliance of Genome Resources curated wild-type expression
Aspect: anatomical structure

Genes expressed here (3):
- Cdh1 (cadherin 1): (TS26, immunohistochemistry) PMID:19363157
- Scrib (scribbled planar cell polarity): (TS26, immunohistochemistry) PMID:19363157
- Vangl2 (VANGL planar cell polarity 2): (TS26, immunohistochemistry) PMID:19363157

Identifier: EMAPA:29030
Parent terms: is a uterus epithelium; part of uterine horn
